Organism: Mus musculus
Source: Gene Ontology annotations
Aspect: biological process
Evidence codes: IBA biological aspect of ancestor; IDA direct assay; IEA electronic annotation; IPI physical interaction; ISO sequence orthology; ISS sequence or structural similarity

Genes annotated directly (16):
- Adcyap1 (adenylate cyclase activating polypeptide 1): involved in, IBA; ISO
- Adgrv1 (adhesion G protein-coupled receptor V1): acts upstream of or within, IDA PMID:24191038
- Adipoq (adiponectin, C1Q and collagen domain containing): involved in, ISS; IEA; ISO
- Crh (corticotropin releasing hormone): involved in, ISO; IEA
- Ghrh (growth hormone releasing hormone): involved in, IBA; ISO
- Mc1r (melanocortin 1 receptor): involved in, IDA PMID:18292087; IBA
- Myom1 (myomesin 1): involved in, IEA
- Nps (neuropeptide S): involved in, ISS; IEA; ISO
- Npsr1 (neuropeptide S receptor 1): involved in, ISS; ISO
- Pja1 (praja ring finger ubiquitin ligase 1): involved in, IBA
- Pja2 (praja ring finger ubiquitin ligase 2): involved in, ISS; IBA; ISO; IEA
- Rps23rg1 (ribosomal protein S23, retrogene 1): acts upstream of or within, IDA PMID:19914182
- Sct (secretin): involved in, ISO; IEA
- Spatc1l (spermatogenesis and centriole associated 1 like): acts upstream of or within, IPI with Prkar1a PMID:30026308
- Ucn (urocortin): involved in, ISO; IEA
- Vip (vasoactive intestinal polypeptide): involved in, IBA

Genes annotated directly: involved in, ISO (14):
Gip, Gpr3, App, Insl3, Crhr2, Ece1, Adcyap1r1, Chga, Adora2b, Taar1, Nrxn1, Pebp1, Crhr1, Adrb2

Genes annotated directly: involved in, IEA; ISO (4):
Ramp3 Calcr Mif Iapp

GO term: positive regulation of cAMP/PKA signal transduction
Any process that activates or increases the frequency, rate or extent of cAMP/PKA signal transduction.
Identifier: GO:0141163
Synonyms: positive regulation of cAMP/PKA signaling
Parent terms: is a regulation of cAMP/PKA signal transduction; is a positive regulation of intracellular signal transduction
Regulates: positively regulates cAMP/PKA signal transduction
